Organism: Homo sapiens
Source: ENCODE eCLIP, as collected in the RBP Gene Set Collection v1.0
Content: genes whose RNA carries reproducible eCLIP peaks of the protein in the named cell line

Bound RNAs (1397):
AAMP ABAT ABCC1 ABCF1 ABHD12 ABHD2 ABHD4 ABL1 ACADS ACOX1 ACSS2 ACTG1 ACTN4 ACTR1A ACVR1B ADAP1 ADCY6 ADCY9 ADD1 ADGRD1 ADH5 ADIPOR2 ADISSP ADM ADORA2A
AEN AFG3L2 AFMID AGFG2 AGMAT AGPAT3 AGRN AGT AGTRAP AHCY AHSG AIF1L AIFM2 AJUBA AK4 AKAP1 AKIRIN1 AKT1 AKT2 ALAD ALDH18A1 ALDH4A1 ALG1 ALG12 AMBP
AMDHD2 AMFR AMPD2 ANGEL1 ANGPTL4 ANGPTL8 ANKRD11 ANKRD54 ANKS1A ANPEP AOC3 AP1B1 AP1M1 AP2S1 AP3D1 AP3S2 AP5S1 APH1A APMAP APOA5 APOBEC3C APOC1 APOL1 APOL6 AQP3
ARAP1 ARCN1 ARF1 ARFGAP1 ARFGAP2 ARFRP1 ARHGAP1 ARHGAP17 ARHGDIA ARHGEF1 ARHGEF16 ARID3A ARL2 ARL2-SNX15 ARLN ARMC6 ARMH3 ARPC4 ARPC4-TTLL3 ARPIN-AP3S2 ARSB ARSD ARVCF ASPSCR1 ATAD3A
ATAD3B ATF4 ATG13 ATG4B ATG9A ATP11A ATP5MC2 ATP5MC3 ATP6AP1 ATP6V0A1 ATP6V0B ATP6V0C ATP6V0E2 ATP6V1G1 ATRN ATXN2L ATXN7L3 AXIN1 AZGP1 B3GAT3 B3GNT3 B4GALT1 B4GALT7 B4GAT1 BAIAP2
BAK1 BAZ1B BBC3 BCAP31 BCAR1 BCL2L1 BDH1 BET1L BEX3 BIN3 BIRC5 BLCAP BLOC1S5-TXNDC5 BOK BRD2 BRD3 BRD4 BRF1 BSDC1 BSG BST2 BTBD2 C19orf25 C19orf48P C1orf115
C1orf198 C1RL C2orf72 C2orf74-AS1 C6orf47-AS1 C6orf89 CACFD1 CADM4 CALM3 CALR CALU CAPN1 CAPZB CARD10 CARHSP1 CARM1 CAVIN1 CBFA2T2 CBX2 CBX6 CCAR2 CCDC137 CCDC85C CCDC86 CCDC97
CCN2 CCND1 CCNP CD151 CD276 CD2BP2 CD320 CD59 CD7 CD99 CD99L2 CDC34 CDC37 CDC42EP4 CDCA5 CDCA8 CDIP1 CDIPT CDK18 CDK6 CDK9 CEACAM1 CEACAM19 CEBPA CEBPZOS
CEMIP CENPA CENPB CENPX CERS1 CERS2 CERS4 CFL1 CHCHD2 CHD2 CHD4 CHD8 CHDH CHERP CHID1 CHKA CHMP1A CHMP4A CHMP6 CHPF CHST13 CHST15 CHST3 CIAO3 CKAP4
CLCN7 CLDN19 CLDN4 CLPTM1 CLSTN1 CLSTN3 CLUH CMIP CMTM3 CMTR1 CNDP2 CNIH1 CNN2 CNNM3 CNP CNPPD1 CNPY3 COA3 COG4 COL18A1 COL26A1 COL9A3 COLGALT1 COMMD4 COPZ1
COQ8A CORO1C COX19 COX6A1 COX6B1 COX7A2 COX8A COXFA4 CPLX2 CPN2 CPSF4 CPSF7 CPT1A CPTP CRAT CRCP CREB3L2 CREB3L3 CREG1 CRELD1 CRIM1 CRIP1 CRKL CRLF1 CRTC1
CRY2 CS CSF1 CSK CSNK1D CSNK1G2 CSTB CSTPP1 CTDSP1 CTNND1 CTSB CTSD CTSH CX3CL1 CXCL16 CYB561A3 CYB5B CYB5R3 CYBC1 CYP2W1 CYTH1 D2HGDH DAB2IP DAG1 DAGLB
DAP DAPK3 DBI DBNDD1 DBNL DCAF11 DCTD DCTPP1 DDB1 DDIT4 DDX19A DDX6 DENND1A DEPP1 DFFA DGCR2 DGKQ DHCR24 DHCR7 DHFR DHRS2 DHRS3 DIAPH1 DKK1 DLGAP4
DLK1 DLST DMAC2 DMTN DNAAF9 DNAJA3 DNAJB1 DNAJB2 DNAJC11 DNAJC5 DNM2 DNMBP DOHH DOK4 DOLPP1 DPH1 DPM2 DPP9 DTYMK DUSP3 DUSP6 DUSP9 DYNLL2 E2F4 ECE1
ECHS1 EFHC1 EFHD2 EFNA1 EFNA2 EHBP1 EHD1 EHMT1 EIF1AD EIF3B EIF4G1 EIF4H EIF5A EIF6 ELAVL1 ELF3 ELMO2 ELOF1 ELOVL1 EMC1 EMP2 ENO1 ENTPD6 EPDR1 EPHA2
EPHB4 EPOP EPS8L2 ERBB2 ERCC2 ERF ERGIC1 ERICH2-DT ERLIN1 ERLIN2 ERMP1 ERP29 ESPN ESRP2 ESYT1 ETS2 ETV4 EXOC7 EXOSC2 EXOSC6 F11R FADD FADS1 FADS2 FAM168A
FAM168B FAM171A1 FAM234A FAM3A FAM53C FASN FAT1 FAXDC2 FBRSL1 FBXO17 FBXO2 FBXO31 FBXO44 FCF1 FCGRT FGFR3 FGFR4 FGFRL1 FITM2 FKBP10 FKBP9 FKRP FLNB FLOT2 FN3KRP
FOXA3 FOXK1 FOXK2 FOXP4 FOXRED2 FRAS1 FRMD8 FSTL3 FTL FUT6 FZD5 FZR1 G6PC1 GAA GADD45A GADD45B GALM GALNT2 GANAB GATAD2A GATC GATD1 GCHFR GCN1 GDF1
GDF15 GDI2 GDPD5 GET4 GFER GGA1 GGA2 GIPC1 GJB1 GLB1 GLG1 GMEB2 GNA11 GNA12 GNG4 GNG5 GNL3L GNPNAT1 GORASP1 GPC1 GPC3 GPR107 GPR157 GPRC5C GPT2
GPX2 GPX3 GPX4 GRB2 GRB7 GREB1 GRINA GRWD1 GTF3C1 GTPBP1 GUCD1 H1-10 H2AX H6PD HAAO HACD3 HAGH HCFC1 HDAC11 HDAC3 HDGF HEPACAM HERPUD1 HES6 HGH1
HGSNAT HIF1AN HLA-E HM13 HMG20A HMGA1 HMGCL HMGCR HMOX1 HNF1A HNF4A HPCAL1 HPN HS1BP3 HS1BP3-IT1 HS3ST3B1 HS6ST1 HSD3B7 HYOU1 IBA57 ICAM1 ID1 ID3 IER2 IER3
IGDCC3 IGF1R IGF2 IGF2BP1 IGF2BP3 IGF2R IGFBP4 IGSF1 IL13RA1 IL17RE IL1RN IL4I1 IL4R ILRUN INAFM1 INF2 ING5 INHBE IP6K1 IRAK2 ISM2 ISOC2 IST1 ITGB5 ITM2C
IVD JAGN1 JMJD4 JPT2 JUN JUP KANK1 KCTD17 KCTD2 KCTD5 KDELR1 KDELR2 KDM2A KDM4B KHK KHSRP KIAA0319L KIAA0930 KIAA1671 KIF13B KIF1C KIFC3 KLF16 KLF6 KLHDC3
KLHL21 KMT2D KXD1 LAMC1 LAMP1 LAMTOR1 LAPTM4A LARP1 LARS2 LASP1 LDLR LEMD2 LETM1 LINC01124 LINC02866 LITAF LLGL1 LMAN2L LMF2 LMNB2 LMTK2 LPCAT1 LPCAT3 LPIN2 LRG1
LRP1 LRP5 LRPAP1 LRRC27 LRRC3 LRRC47 LRRC8A LRRC8E LRSAM1 LSM14B LSM7 LSS LTBP3 LTBR LY6E LYPLA2 LYZ LZIC LZTR1 MAD2L2 MAEA MAFG MAMDC4 MAN1B1 MAN2A1
MANEAL MAP2K3 MAP2K7 MAP4 MAPK1 MAPK14 MAPK3 MASP1 MAT1A MAU2 MAVS MAZ MBD3 MBOAT7 MCF2L MCFD2 MCM4 MCRIP1 MCTS2 MED10 MED15 MED29 MED9 MELTF MFN2
MFNG MFSD12 MGAT1 MGAT5 MGRN1 MGST2 MID1IP1 MIDN MIR3614 MIR4647 MIR7705 MLEC MLLT1 MLST8 MMACHC MMD MMP11 MMP14 MMP15 MMP24OS MOB2 MPDU1 MPI MPV17L MRFAP1
MRM1 MRPL12 MRPL28 MRPL30 MRPL49 MRPS16 MRPS2 MRPS26 MRTFA MRTO4 MSMO1 MSRB1 MT2A MTCH1 MTFP1 MTMR4 MTSS2 MUL1 MVB12B MVD MVK MXD4 MXRA7 MXRA8 MYADM
MYD88 MYDGF MYH9 MYO18A MYORG MYRF MZT2B NACC1 NAGA NAGPA NAP1L4 NAPA NAT10 NAT14 NAT9 NAXD NCKIPSD NCLN NDRG1 NDRG2 NDST1 NDUFA10 NDUFB9 NDUFC2 NDUFC2-KCTD14
NDUFS7 NEAT1 NECAB3 NEDD4L NEDD8 NEDD8-MDP1 NEK6 NEK9 NELFB NEU1 NEU4 NFE2L1 NGEF NHERF1 NHSL1 NHSL3 NIBAN2 NICN1 NID1 NINJ1 NIPSNAP1 NKIRAS2 NLE1 NMT1 NOB1
NOL6 NONO NOP9 NPLOC4 NPTXR NR0B2 NR5A1 NRBP1 NSMF NUB1 NUCB1 NUDCD3 NUDT16L1 NUMA1 NUP210 NUP62 NUTF2 OGDH OGFOD3 OGFR ORAI3 ORMDL3 OS9 OSBP OSGIN1
OSMR OTUB1 OTUD5 OVCA2 OXER1 OXSR1 P2RX5-TAX1BP3 P2RY8 P3H1 P3H4 P4HA1 P4HB PABPC1 PACSIN2 PACSIN3 PAK4 PAQR7 PAQR8 PBXIP1 PCSK6 PCSK9 PCTP PCYOX1 PCYT2 PDAP1
PDIA6 PDK2 PDPK1 PDPR PDRG1 PDXDC1 PDXK PDXP PEA15 PEBP1 PEDS1 PEDS1-UBE2V1 PEF1 PEG10 PEG3 PEX14 PEX19 PEX26 PEX5 PFDN1 PFKFB3 PFKFB4 PFKL PGAM5 PGAP3
PGAP6 PGPEP1 PHAF1 PHB1 PHB2 PHC2 PHETA1 PHF13 PHF5A PHPT1 PI4K2A PIAS4 PIGQ PIGT PIK3R2 PIP4P1 PISD PKIG PKM PLA2G12A PLA2G15 PLBD2 PLCG1 PLEC PLEKHJ1
PLIN2 PLLP PLOD1 PLOD3 PLPBP PLPP3 PLXNA1 PLXNB1 PLXNB2 PLXND1 PMF1 PMF1-BGLAP PMM1 PMM2 PMPCA PNKD PNPLA3 PNPO POFUT1 POFUT2 POFUT4 POLDIP3 POLE3 POLR1A POLR2C
POLR2E POR PPIF PPIL1 PPM1H PPP1R15A PPP2R1A PPP2R5D PPP3R1 PPP5C PPP6R1 PPT2 PPT2-EGFL8 PRDX3 PREB PRKAB1 PRKAB2 PRKACA PRKAR1B PRKCSH PRMT2IP PRNP PROC PRPS1 PRR11
PRRC2B PRSS8 PRXL2B PSAP PSEN1 PSKH1 PSMB2 PSMF1 PSPH PTBP1 PTDSS2 PTGDR2 PTK7 PTP4A1 PTP4A3 PTPA PTPRF PTPRN2 PTPRS PTPRU PTTG1IP PVR PXDC1 PXMP2 PYCR1
PYGB PYGO2 QPCTL QPRT QSOX1 QSOX2 R3HDM4 RAB11B RAB11FIP3 RAB11FIP4 RAB17 RAB1A RAB1B RAB2B RAB35 RAB42 RABEP2 RABL6 RAI1 RALY RANBP3 RANGAP1 RAP2B RAPGEF1 RASSF1
RASSF4 RBM38 RBP4 RCC1L RCC2 REEP2 REEP6 REPIN1 RETREG2 RETREG3 REXO4 RFC1 RFFL RFNG RHBDD2 RHOB RHOC RHOT2 RILPL1 RIPK4 RNASE4 RNASEK RNASEK-C17orf49 RNF114 RNF121
RNF122 RNF126 RNF166 RNF187 RNF24 RNF40 RNF44 RNPS1 ROMO1 RPL29 RPL36 RPL39 RPL41 RPL7L1 RPS15A RPS16 RPS18 RPS19 RPS20 RPS21 RPS24 RPS29 RPS5 RPS6 RPS7
RPS8 RPTOR RRBP1 RRN3 RRP7A RSL1D1 RTN3 RUSF1 RXRA S100A16 S100P SAE1 SAP30BP SAPCD1-AS1 SAPCD2 SAR1A SCAMP2 SCAMP4 SCAMP5 SCARB1 SCD SCNN1A SCRN1 SDC1 SDC2
SDC4 SDF4 SDHAF1 SDHAF2 SDHC SEC14L1 SEC24C SEC61A1 SELENOI SELENOW SEMA3B SEMA3F SEMA3G SEMA4B SEMA4C SEMA4G SEMA7A SEPTIN9 SERF2 SERINC5 SERPINA1 SERPINA3 SERPINA4 SERPINA5 SERPINA7
SERPIND1 SERPINE1 SERPINF2 SERPINH1 SESN1 SF1 SF3B5 SFT2D2 SFT2D3 SGPL1 SGSH SGTA SH3GL1 SH3GLB2 SHC1 SHF SHISA5 SHPK SIDT2 SIGMAR1 SIL1 SINHCAF SIVA1 SLC12A4 SLC12A7
SLC13A3 SLC13A5 SLC16A3 SLC17A9 SLC19A1 SLC1A4 SLC1A5 SLC23A2 SLC25A1 SLC25A10 SLC25A11 SLC25A22 SLC25A25 SLC25A30 SLC25A42 SLC26A1 SLC29A1 SLC29A4 SLC2A1 SLC2A10 SLC2A3 SLC2A4 SLC2A8 SLC31A1 SLC35A2
SLC35B2 SLC35D1 SLC35D2 SLC35E1 SLC35E2B SLC35F6 SLC35H1 SLC37A4 SLC38A12 SLC38A2 SLC38A3 SLC39A1 SLC39A11 SLC39A13 SLC39A14 SLC39A7 SLC43A1 SLC43A2 SLC44A2 SLC46A1 SLC47A1 SLC52A2 SLC5A6 SLC5A9 SLC66A2
SLC6A8 SLC6A9 SLC7A1 SLC7A2 SLC7A5 SLC7A6 SLCO2B1 SLCO4A1 SMARCD1 SMDT1 SMG1P3 SMG5 SMG6 SMG7 SMIM3 SMIM7 SMPD4 SMURF1 SMYD5 SND1 SNHG32 SNHG7 SNORC SNORD3B-1 SNRPB
SNRPD3 SNX11 SNX17 SNX33 SNX8 SOD2 SORBS3 SORD SORT1 SOX12 SOX13 SP5 SPAG9 SPATA2L SPC24 SPECC1L SPECC1L-ADORA2A SPON2 SPPL2B SPR SPRYD3 SQSTM1 SRC SREBF1 SREBF2
SRP9 SRPRB SRXN1 SSR2 ST3GAL1 ST6GAL1 ST6GALNAC6 STAT2 STAT3 STAU1 STC2 STIP1 STK25 STK35 STMN3 SUMF2 SUN1 SUN2 SUPT6H SURF4 SURF6 SUSD6 SYNGR2 SYS1 SYS1-DBNDD2
SYVN1 SZRD1 TAB1 TAF8 TAPBP TAX1BP3 TBC1D13 TBC1D22A TBC1D24 TBC1D2B TBL2 TCFL5 TCIM TEAD3 TEX261 TF TFRC TGFBR3 TGIF2 TGIF2-RAB5IF TGM2 TGOLN2 THBS1 THEM6 THOC5
THRAP3 TIMM13 TIMM50 TIMP2 TIMP3 TINAGL1 TIPE1 TK1 TLE3 TLE5 TM9SF1 TM9SF4 TMBIM1 TMBIM6 TMED1 TMED3 TMED9 TMEM101 TMEM106A TMEM109 TMEM120B TMEM127 TMEM129 TMEM132A TMEM140
TMEM141 TMEM145 TMEM164 TMEM181 TMEM184A TMEM184B TMEM192 TMEM198 TMEM201 TMEM222 TMEM245 TMEM259 TMEM37 TMEM41A TMEM43 TMEM45B TMEM51 TMEM63A TMEM63B TMEM9 TMEM94 TMEM97 TMSB10 TMT1A TMUB1
TMUB2 TMX2 TNFRSF10B TNFRSF12A TNFRSF1A TNIP1 TNKS TNPO2 TNS1 TNS3 TOLLIP TOM1 TOMM20 TOMM34 TOMM40L TOMM6 TOP3A TOR1A TOR1B TOR3A TOR4A TP53INP2 TPCN1 TPD52L2 TPI1
TPM3 TPRN TRABD TRAF4 TRAM2 TRIB3 TRIM25 TRIM35 TRMT61A TRPC4AP TSKU TSNARE1 TSPAN14 TSPAN3 TSPAN4 TSPAN9 TSR2 TTC38 TTLL12 TTYH3 TUFM TWF2 TXLNA TXN2 TXNDC12
TXNDC5 TXNIP UBAC2 UBE2I UBE2L3 UBE2M UBE2O UBE2Z UBFD1 UBL5 UGGT1 UNC13D UNG UPF1 UQCC1 UQCRQ URGCP URGCP-MRPS24 URM1 USF1 USP22 USP40 USP5 VAMP8 VAPB
VASN VAT1 VAV2 VCL VCP VHL VKORC1 VOPP1 VPS25 VPS37D VPS39 VPS4A VPS53 VWA1 WASF2 WBP2 WDFY1 WDR1 WDR45B WDR48 WDR5 WDR82 WDR83OS WFS1 WWP2
XPO7 XXYLT1 XYLT2 YEATS2 YIPF2 YKT6 YPEL2 YPEL5 YWHAG ZC3H7B ZCCHC3 ZDHHC18 ZDHHC7 ZDHHC9 ZFAND3 ZFYVE27 ZIM2 ZMAT2 ZMIZ1 ZNF512B ZNF696 ZNF775

RNA-binding protein and cell line: AKAP1 HepG2
